Organism: Homo sapiens
Source: ChEA3 tissue library, pancreas
Content: genes co-expressed with the factor in samples of this tissue

Co-expressed genes (300):
CGRRF1, PIGH, SERGEF, DERL2, ARG2, EAPP, ZNF821, DIABLO, COQ10B, BORCS7, TATDN3, MED8, TMED3, PFDN5, BCAS2, CRADD, KLHDC9, RBM11, COQ10A, NGDN, ANAPC16, YEATS4, ALG5, TM2D3, PITHD1,
TBCC, TEX30, SYF2, BLOC1S2, RSL24D1, PEBP1, KBTBD3, ANKRA2, TRAPPC4, ZNF487, SAT2, SELENOK, IGSF22, TASP1, MEAF6, FAM204A, RP11-98J23.2, CCDC59, DHRS7, NGRN, CCDC181, AMZ2P1, OSCP1, ZNF669, RLIG1,
ISCU, ANKRD49, ZNF540, CWC15, OXCT2, TRAPPC3, C11orf58, RXYLT1, WDR25, ARIH2OS, UQCC4, PTS, IMMP1L, PEX2, FSD2, DORIP1, RAMAC, ATP6V1G1, TMEM9B, RP11-368J21.3, MRPL20, LRRC23, GOLT1A, DPCD, SCG5,
TRMT11, TMEM59, CISD2, TTC32, SAP18, ARL14EP, CRYL1, CUTC, TVP23B, HSF2, ATP6V0B, SELENOS, SVIP, RP11-111F5.5, PIGBOS1, JMJD6, COX14, SLC3A2, WASHC3, FAM24B, ANKRD7, SBDS, ZNF563, TMEM126A, CISD1,
RP11-465B22.3, SETD6, KLHDC2, TRNAU1AP, MCEE, TDRD9, EID1, ZNF10, CAMLG, SLC25A21, MDP1, ETFRF1, TMCO1, SNAPC5, RPS23P6, C8orf76, NDUFB8, JTB, DNAJC24, GDAP1L1, CTXN2, BSCL2, SDHAF2, THYN1, SCGB2A1,
THUMPD2, ZFAND2A, COQ7, SERP2, CFAP95, KANSL2, THAP3, ZNF32, EFL1P1, ALKBH3, MED19, SEC22C, MTHFS, LYSET, AMN1, SLC25A33, SPRYD7, CYB5D2, CCDC38, ATG101, TMEM208, FAM174A, TSNAX, PARD6A, ADAM20,
NTPCR, AC245100.1, NR0B1, VMA12, CYP2R1, ZNF287, RP11-382D8.5, CFAP36, C15orf61, C11orf71, C2orf80, RPL21P10, DUXAP7, ZMAT5, CCDC28B, RPL7AP60, C8orf88, ZNG1E, RPAIN, DNAJB9, PIP4P1, COX7A2L, IFI27L2, RAD17P2, PACRG,
EMC7, SVBP, NSMCE3, MED31, TRAPPC2B, DNAJC12, KTI12, BOLA1, PKIB, DEXI, NDUFA5, RP11-89K11.1, SFTPD, NKIRAS1, PUS3, EEF1AKMT2, CNPY2, RP11-864I4.1, MIS12, C1orf50, NDUFAF1, MAGEB10, ECHDC3, MRPL55, LINC00674,
TSSC4, CALCB, ARL3, ZNF582, COX16, PMCHL1, IFI27L1, FAM227B, IFT43, SMIM12, RP11-1016B18.1, COMMD3, RIC3, PET117, RP11-466F5.6, NENF, RP11-578F21.1, RIIAD1, DDX25, CIART, DPPA3P2, IFT88, ZNF570, CREM, WASHC2FP,
FAM153CP, CEBPG, DUSP12, TRMT112, SPATA7, TERF2IP, SLC25A4, PMF1, PPA1, NSMCE2, NDUFAB1, SPESP1, OLAH, SARNP, TMBIM4, SPACA7, PYURF, C1orf122, C1orf52, ZNHIT2, RP11-203I16.7, KRT18P15, SLC25A26, NSL1, ZUP1,
ANAPC10, ELAC1, KCNK1, C18orf32, RP5-961K14.2, PPCS, ISCA2, CIAO2B, ZNF222, FDX1, SNRPN, RP11-805L22.2, MRPL46, DYNLT3, EMC4, DUSP26, GLUD1P2, TTC8, DYNLRB2, MPC2, HDDC3, NANOGNB, RP11-191H23.1, OAZ2, NUDT16L1,
ACYP1, FKBP2, ZFAND1, PRXL2C, TMEM219, SKIC8, CENPS, CIRBP, SERTAD1, GJA9, AC241585.1, CMB9-22P13.1, SDR16C6P, ROM1, SLC9B1, CHID1, EID2B, LSM10, BNIP3, CFAP68, CTD-3105H18.18, RPL13AP6, ELOCP22, SRSF8, UBE2Q2P16

Transcription factor: DDIT3 (DNA damage inducible transcript 3)
